nuclear matrix organization
Xenopus laevis, Gene Ontology annotations

A process that is carried out at the cellular level which results in the assembly, arrangement of constituent parts, or disassembly of the nuclear matrix, the dense fibrillar network lying on the inner side of the nuclear membrane.

Identifier: GO:0043578
Synonyms: nuclear matrix organisation; nucleoskeleton organization
Parent terms: is a nucleus organization
Aspect: biological process
Evidence codes: ISS sequence or structural similarity

Shown not to apply (1):
- tpr.S (translocated promoter region, nuclear basket protein S homeolog): acts upstream of or within, ISS
